Organism: Mus musculus
Source: miEAA, GO Annotations indirect mature

microRNAs (4):
- mmu-miR-136-5p
- mmu-miR-23a-3p
- mmu-miR-29b-3p
- mmu-miR-873a-5p

microRNA set: establishment of protein localization to vacuole (GO:0072666)
